CK syndrome
Xenopus laevis, Alliance of Genome Resources disease annotations

A lipid metabolism disorder characterized by increased methylsterol levels in cells and cerebrospinal fluid, mild to severe cognitive impairment, seizures, microcephaly, cerebral cortical malformations, dysmorphic facial features, and thin body habitus that has material basis in hemizygous mutation in the NSDHL gene on chromosome Xq28.

Identifier: DOID:0111898
Synonyms: X-linked intellectual disability-microcephaly-cortical malformation-thin habitus syndrome; X-linked mental retardation with thin body habitus and cortical malformation
Parent terms: is a X-linked recessive disease; is a complex cortical dysplasia with other brain malformations; is a microcephaly; is a syndrome; is a lipid metabolism disorder; is a Thinness; is a X-Linked Intellectual Developmental Disorders
Evidence codes: IEA electronic annotation

Associated genes (2):
- nsdhl.L (NAD(P) dependent 3-beta-hydroxysteroid dehydrogenase NSDHL L homeolog): implicated via orthology, IEA based on NSDHL (Hsa)
- nsdhl.S (NAD(P) dependent 3-beta-hydroxysteroid dehydrogenase NSDHL S homeolog): implicated via orthology, IEA based on NSDHL (Hsa)
